BIOCARTA_ARENRF2_PATHWAY
Rattus norvegicus, MSigDB C2, Enrichment Map gene sets

Note: members projected from human orthologs

Genes (20):
- Mapk8 (mitogen-activated protein kinase 8)
- Por (cytochrome p450 oxidoreductase)
- Hmox2 (heme oxygenase 2)
- Maff (MAF bZIP transcription factor F)
- Hmox1 (heme oxygenase 1)
- Creb1 (cAMP responsive element binding protein 1)
- Akr7a2 (aldo-keto reductase family 7, member A2)
- Fos (Fos proto-oncogene, AP-1 transcription factor subunit)
- Prkcb (protein kinase C, beta)
- Mafg (MAF bZIP transcription factor G)
- Jun (Jun proto-oncogene, AP-1 transcription factor subunit)
- Mapk14 (mitogen activated protein kinase 14)
- Prkca (protein kinase C, alpha)
- Mapk1 (mitogen activated protein kinase 1)
- Nfe2l2 (NFE2 like bZIP transcription factor 2)
- Mafk (MAF bZIP transcription factor K)
- Gsta6 (glutathione S-transferase alpha 6)
- Fxyd2 (FXYD domain-containing ion transport regulator 2)
- Keap1 (Kelch-like ECH-associated protein 1)
- Cryz (crystallin zeta)
